Bacteremia
Homo sapiens, Rat Genome Database disease ontology annotations

The presence of viable bacteria circulating in the blood. Fever, chills, tachycardia, and tachypnea are common acute manifestations of bacteremia. The majority of cases are seen in already hospitalized patients, most of whom have underlying diseases or procedures which render their bloodstreams susceptible to invasion.

Identifier: DOID:9005036
Synonyms: Bacteremias; bacteriemia; BACTS1; BACTS2
Parent terms: is a bacterial infectious disease; part of bacterial sepsis
Child terms with annotated genes: Endotoxemia (166)
Evidence codes: EXP inferred from experiment; HEP high-throughput expression pattern; IAGP association of genotype and phenotype; IDA direct assay; IEP expression pattern; IMP mutant phenotype; ISO sequence orthology

Genes annotated directly (22):
- C3 (complement C3): ISO PMID:11349015
- CCL2 (C-C motif chemokine ligand 2): IEP PMID:22584776
- CEBPB (CCAAT enhancer binding protein beta): ISO PMID:28784931
- CFH (complement factor H): IDA PMID:22104107
- CISH (cytokine inducible SH2 containing protein): EXP from CTD | susceptibility, IAGP from OMIM
- CPB2 (carboxypeptidase B2): ISO PMID:17911187
- CRP (C-reactive protein): IEP PMID:18443549
- CSF2 (colony stimulating factor 2): treatment, ISO PMID:2192004
- FCGR2A (Fc gamma receptor IIa): IAGP PMID:21317643
- HMGCR (3-hydroxy-3-methylglutaryl-CoA reductase): severity, IMP PMID:11565076
- ICAM1 (intercellular adhesion molecule 1): ISO PMID:24891762
- IL17A (interleukin 17A): IEP PMID:21062445
- IL27 (interleukin 27): HEP PMID:26514771
- ITIH4 (inter-alpha-trypsin inhibitor heavy chain 4): ISO PMID:33348064
- MBL2 (mannose binding lectin 2): treatment, IAGP PMID:16953214
- NOD2 (nucleotide binding oligomerization domain containing 2): severity, IAGP PMID:24086711
- PLAT (plasminogen activator, tissue type): EXP from CTD PMID:1430592
- PLAUR (plasminogen activator, urokinase receptor): severity, IEP PMID:21332843
- SERPINC1 (serpin family C member 1): treatment, IDA PMID:2679067
- SOD2 (superoxide dismutase 2): ISO PMID:24253037
- TIRAP (TIR domain containing adaptor protein): EXP from CTD PMID:17322885; IAGP from OMIM; IAGP from ClinVar PMID:25741868
- TLR4 (toll like receptor 4): susceptibility, IAGP PMID:18180796

Further genes annotated to more specific terms (159):
ABCB1, ABCB11, ABCC2, ABCC8, ACE, ACHE, ACTC1, ADAMTS1, ADIPOQ, ADIPOR2, ADRA2A, AGTR1, AGTR2, AHR, AKT1, ALDOA, ALOX5, APOA1, APOB, APOE, ASL, ASS1, ATF2, ATP5F1A, BAX,
BCHE, BCL2, C5AR1, CASP1, CASP3, CASP7, CASP9, CBS, CCL5, CCR1, CD14, CD40, CPS1, CS, CSF3, CX3CL1, CXCL1, CXCL2, CXCL5, CXCL6, EDN1, EP300, EPHX2, EPO, F12,
F2, F3, F5, F7, F8, FAS, FGA, FOXP3, GCH1, GFER, GHR, GPT, GSR, HMGB1, HMOX1, HSF1, HSPA9, HSPD1, HTR2A, IDO1, IDO2, IFNG, IGF1, IGFALS, IGFBP1,
IGFBP3, IGFBP5, IL10, IL13, IL1A, IL1B, IL1RN, IL32, IL6, IRAK3, IRS1, ITGA2B, ITGB3, KEAP1, LBP, LCN2, LPCAT1, LTC4S, MAP2, MAPK14, MAPK8, MC4R, MIF, MIR146A, MIR155,
MME, MMP3, MT2A, MT3, MUC2, MYH6, MYH7, NFE2L2, NFKBIA, NOS2, NOS3, NPY, NR3C1, OTC, PCK1, PCK2, PCSK1, PCSK2, PECAM1, PF4, PGF, PLA2G7, PPARG, PRKAA1, PRKN,
PROC, PTAFR, PTGER1, PTGER2, PTGER3, PTGER4, PTGIS, PTGS2, REN, SERPINE1, SERPINF1, SERPING1, SLC18A3, SLC22A1, SLC22A2, SLC38A3, SLC38A5, SLC7A5, SLPI, SOCS1, SOCS3, SPARC, STAT5B, TBXA2R, TBXAS1,
TDO2, TFPI, THBD, TIMP3, TLR2, TNF, TREM1, VCAM1, VWF
